Organism: Mus musculus
Source: Alliance of Genome Resources disease annotations
Evidence codes: IEA electronic annotation; TAS traceable author statement

Associated genes (1):
- Cox6a1 (cytochrome c oxidase subunit 6A1): implicated, TAS (Cox6a1<tm1(KOMP)Wtsi>) PMID:25152455 | implicated via orthology, IEA based on COX6A1 (Hsa)

Disease: Charcot-Marie-Tooth disease recessive intermediate D
A Charcot-Marie-Tooth disease intermediate type that has material basis in homozygous mutation in the COX6A1 gene on chromosome 12q24.
Identifier: DOID:0110203
Synonyms: autosomal recessive intermediate Charcot-Marie-Tooth disease D; autosomal recessive intermediate Charcot-Marie-Tooth disease type D; CMTRID; COX6A1-RELATED CONDITION; RI-CMT type D
Parent terms: is a Charcot-Marie-Tooth disease intermediate type; is a autosomal recessive disease
